GO0060324 face development
Homo sapiens, miEAA, miRWalk GO mature

microRNAs (25):
- hsa-miR-9-5p
- hsa-miR-215-5p
- hsa-let-7b-5p
- hsa-miR-30a-5p
- hsa-miR-7-5p
- hsa-let-7e-5p
- hsa-miR-19b-3p
- hsa-miR-454-3p
- hsa-miR-98-5p
- hsa-miR-192-5p
- hsa-miR-186-5p
- hsa-miR-30c-5p
- hsa-miR-877-3p
- hsa-miR-21-5p
- hsa-miR-193b-3p
- hsa-miR-18a-5p
- hsa-miR-155-5p
- hsa-miR-26b-5p
- hsa-miR-10a-5p
- hsa-miR-15b-5p
- hsa-miR-320a-3p
- hsa-miR-615-3p
- hsa-miR-92a-3p
- hsa-miR-769-3p
- hsa-miR-16-5p
